Organism: Candida parapsilosis CDC317
Source: Gene Ontology annotations
Aspect: molecular function
Evidence codes: IEA electronic annotation

Genes annotated directly: enables, IEA (5):
- CPAR2_101980 (uncharacterized protein)
- CPAR2_806800 (coiled-coil-helix-coiled-coil-helix domain-containing protein)
- ERO1 (ER oxidoreductin)
- MIA40 (Mia40p)
- TRX1 (thioredoxin)

GO term: protein-disulfide reductase activity
Catalysis of the reaction: a protein with reduced sulfide groups = a protein with oxidized disulfide bonds.
Identifier: GO:0015035
Synonyms: peptide disulfide oxidoreductase activity; peptide disulphide oxidoreductase activity; protein disulfide oxidoreductase activity; protein disulfide-oxidoreductase activity; protein disulphide oxidoreductase activity
Parent terms: is a disulfide oxidoreductase activity; is a catalytic activity, acting on a protein
